Organism: Rattus norvegicus
Source: Rat Genome Database disease ontology annotations
Evidence codes: ISO sequence orthology; ISS sequence or structural similarity

Genes annotated directly (1):
- Ret (ret proto-oncogene): ISO from CTD; ISO from OMIM; ISO from ClinVar PMID:10090908; 1 more

Disease: multiple endocrine neoplasia type 2B
A multiple endocrine neoplasia characterized by medullary thyroid carcinoma, pheochromocytoma, multiple mucosal neuromas and intestinal ganglioneuromas, and often a marfanoid habitus and other skeletal abnormalities.
Identifier: DOID:10016
Synonyms: MEA 2b; MEA IIb; MEN 2b; MEN2b; MEN 3; MEN IIb
Parent terms: is a autosomal dominant disease; is a multiple endocrine neoplasia
